# GGUCGAC

Organism: Rattus norvegicus
Source: miEAA, miRBase Seed family mature

microRNAs (1):
rno-miR-412-5p
